intellectual disability-facial dysmorphism syndrome due to SETD5 haploinsufficiency
Homo sapiens, GenCC gene-disease validity submissions

Identifier: MONDO:0014336

Genes (1):
- SETD5 (SET domain containing 5): strong (autosomal dominant, Labcorp Genetics (formerly Invitae)) PMID:24680889 PMID:25138099; strong (autosomal dominant, PanelApp Australia) PMID:29484850; definitive (autosomal dominant, G2P) PMID:24680889 PMID:25138099
